Organism: Rattus norvegicus
Source: Rat Genome Database disease ontology annotations
Evidence codes: ISO sequence orthology

Genes annotated directly (1):
- Ivns1abp (influenza virus NS1A binding protein): ISO from OMIM; ISO from ClinVar PMID:25741868

Disease: immunodeficiency 70
A combined T cell and B cell immunodeficiency characterized by decreased CD4+ T cells, decreased CD19+ B cells, recurrent bacterial infections, and severe cutaneous warts on the hands, feet, and face that has material basis in heterozygous mutation in the IVNS1ABP gene on chromosome 1q25.3.
Identifier: DOID:0112005
Synonyms: IMD70
Parent terms: is a autosomal dominant disease; is a combined T cell and B cell immunodeficiency
